Organism: Mus musculus
Source: miEAA, GO Annotations indirect mature

microRNAs (32):
mmu-miR-466i-5p mmu-miR-466m-5p mmu-miR-3473a mmu-miR-1194 mmu-miR-19b-3p mmu-miR-466f mmu-miR-17-5p mmu-miR-466n-5p mmu-miR-5101 mmu-miR-3065-5p mmu-miR-30e-5p mmu-miR-136-5p mmu-miR-466d-5p mmu-miR-466j mmu-miR-466h-5p mmu-miR-466k mmu-miR-185-5p mmu-miR-190a-5p mmu-miR-206-3p mmu-miR-669m-5p mmu-miR-741-3p mmu-miR-466l-5p mmu-miR-9-5p mmu-miR-15a-5p mmu-miR-324-3p
mmu-miR-210-3p mmu-miR-31-5p mmu-miR-882 mmu-miR-340-5p mmu-let-7b-5p mmu-miR-223-3p mmu-miR-124-3p

microRNA set: vinculin binding (GO:0017166)
